Structure: SM2L.p
Species: Caenorhabditis elegans
Database: WormBase anatomy annotations
Description: post-embryonic cell of pedigree SM2L.p
Identifier: WBbt:0007319
Parent terms: is a post-embryonic cell

Genes expressed here (1):
- dig-1 (Mesocentin): WBPaper00028377
